Organism: Xenopus tropicalis
Source: Gene Ontology annotations
Aspect: biological process
Evidence codes: IBA biological aspect of ancestor

Genes annotated directly (3):
- map1a: involved in, IBA
- map1b: involved in, IBA
- map1s: involved in, IBA

Further genes annotated to more specific terms (9):
- apc (adenomatous polyposis coli)
- apc2 (adenomatosis polyposis coli 2)
- bmerb1 (bMERB domain containing 1)
- camsap1 (calmodulin regulated spectrin associated protein 1)
- camsap2 (calmodulin regulated spectrin associated protein family member 2)
- camsap3 (calmodulin regulated spectrin associated protein family member 3)
- ckap2 (cytoskeleton associated protein 2)
- clasp1 (cytoplasmic linker associated protein 1)
- spast (spastin)

GO term: regulation of microtubule depolymerization
Any process that modulates the frequency, rate or extent of microtubule depolymerization.
Identifier: GO:0031114
Synonyms: regulation of microtubule disassembly
Parent terms: is a regulation of microtubule polymerization or depolymerization; is a regulation of protein depolymerization; is a regulation of supramolecular fiber organization
Regulates: regulates microtubule depolymerization
Child terms with annotated genes: negative regulation of microtubule depolymerization (8); positive regulation of microtubule depolymerization (1)
